Organism: Homo sapiens
Source: Harmonizome dataset GO Cellular Component Annotations 2015
Set type: cellular component

Genes (21):
APLF, ATF2, ESCO2, H2AX, HUS1, HUS1B, MRE11, NBN, PARP3, PHF1, PRPF19, RAD50, RFWD3, RNF168, RNF169, RNF8, RPA2, SETMAR, SMARCAD1, SMARCAL1, VCP

Gene set: site of double-strand break
A region of a chromosome at which a DNA double-strand break has occurred. DNA damage signaling and repair proteins accumulate at the lesion to respond to the damage and repair the DNA to form a continuous DNA helix. (Gene Ontology, GO_0035861)
Link: http://amigo.geneontology.org/amigo/term/GO:0035861
